Gene list: EoL-1
Species: Homo sapiens
Database: Enrichr library DepMap WG CRISPR Screens Broad CellLines 2019
Set type: genes whose CRISPR knockout reduces the fitness of a cancer cell line
Resource: https://depmap.org/

Genes (625):
AAAS, ABT1, ACAD9, ACD, ACLY, ACOT12, ACTR3, ACTR5, ADNP, ADSS2, AGO2, AHR, AHRR, ALAD, ALAS1, AMBRA1, AMD1, ANKRD11, ANKRD17, ANKRD54, API5, ARF6, ARHGAP45, ARID2, ARID3A,
ARMC5, ARPC2, ARSI, ASF1A, ATIC, ATP1B3, ATP2B1, ATP5F1A, ATP5MC1, ATP5MG, ATP5PB, ATP5PF, ATPAF2, ATXN2L, ATXN7L2, ATXN7L3, AUP1, BAZ1B, BCL11A, BCL2, BEND3, BIRC6, BLTP2, BORCS5, BRAT1,
BRD1, BRD2, BRD8, BRIP1, BRMS1, BRPF1, BTAF1, C19orf25, C19orf67, C1orf74, C6orf136, CAD, CALCOCO1, CAMLG, CAND1, CARNMT1, CARS2, CBFB, CBLN1, CCDC137, CCDC144A, CCDC74B, CCND3, CCNF, CDC25B,
CDCA3, CDK12, CDK13, CDS2, CDV3, CENPF, CEP55, CEP68, CEP97, CERS2, CHAMP1, CHCHD3, CHD1, CHD8, CHIC2, CHKA, CHTOP, CITED2, CLK2, CLPS, CLUH, CMIP, CNOT11, CNOT4, CNP,
COA5, COA6, COQ5, COQ6, COQ7, COX10, COX16, COX19, COX6A1, COXFA4, CS, CSDE1, CSK, CSTF2T, CTAGE9, CTBP1, CTDNEP1, CTDSP1, CUL7, CWC25, CYB5B, CYP4F11, DARS2, DAXX, DCPS,
DDI2, DDX19B, DDX31, DENND4A, DHX29, DHX38, DIDO1, DLD, DLST, DNAAF5, DNAJB6, DOT1L, DPF2, DPH1, DPH2, DPH5, DPPA2, DPPA3, DPPA5, DROSHA, DYRK1A, EAPP, ECSIT, EDRF1, EED,
EFR3A, EGLN2, EHBP1L1, EIF4E2, ELOF1, ELOVL1, EP300, EPC1, EPS8L3, ERCC4, FAAP100, FANCA, FANCC, FANCD2, FANCF, FANCG, FANCI, FASTKD4, FBXO11, FBXO7, FBXW11, FCGR1BP, FDX1, FECH, FH,
FIBP, FLI1, FOSL2, FOXK1, FOXRED1, FPGS, FTH1, FUS, GAB2, GABPB1, GART, GATAD2A, GCSH, GFI1, GFM2, GFPT1, GGNBP2, GGT1, GIGYF1, GLS, GNAI2, GNPNAT1, GOLGA8N, GON4L, GOT2,
GPAT2, GPHRA, GTF2H5, GTF3C3, GTPBP10, H1-3, H1-4, H1-5, H2AC14, H2AC18, H2BC10, H2BC12, H2BC15, H2BC21, H2BC3, H3C11, H3C2, H3C3, H4C12, HAX1, HCRTR1, HDDC2, HEATR3, HEXIM1, HIF1AN,
HMBS, HMX2, HMX3, HNRNPA1, HNRNPA2B1, HNRNPD, HNRNPF, HOXA9, HTRA2, ID2, IKZF1, INO80B, INTS12, IPO5, IPPK, IQGAP3, IREB2, IRF2, IRF2BP1, IRF2BP2, IRF8, IRS2, ITPK1, IWS1, JADE2,
JKAMP, JMY, JOSD1, KAT2A, KAT6B, KAT7, KCNC4, KCNQ5, KCTD10, KDSR, KEAP1, KIDINS220, KIF15, KIF18B, KIF20B, KIF22, KLF7, KLHDC8A, KMT2A, KMT2B, KMT2D, KNTC1, KPNA2, KRAS, KRT6A,
KRTAP10-9, KRTAP4-7, KRTAP9-2, KXD1, LAMTOR1, LARP1, LCE1E, LCMT1, LDB1, LIAS, LIG3, LIN52, LIPT1, LMO2, LPCAT3, LRWD1, LST1, LTBP3, LUZP1, LYL1, LYRM2, MAD2L1BP, MAML1, MAP1LC3B, MAPRE1,
MARCHF5, MATR3, MBNL1, MCRS1, MCTP1, MDH2, MDM2, MDM4, MEAF6, MED13L, MED23, MED24, MED25, MED27, MEF2D, MEIS2, MEN1, METTL5, MICOS13, MIDN, MKI67, MNT, MOK, MORF4L1, MRM2,
MRPL22, MRPL24, MRPL58, MRPS2, MRPS28, MSL1, MT2A, MTA2, MTF1, MTG1, MTHFD1, MTRFR, MTRNR2L1, MUS81, MYB, MYG1, MZF1, MZT2A, NAA40, NAGLU, NAMPT, NARS2, NBPF15, NCDN, NCKAP1L,
NDUFA10, NDUFA5, NDUFA9, NDUFAF1, NDUFAF7, NDUFB2, NDUFB3, NDUFB5, NDUFB9, NDUFC1, NDUFC2, NDUFS1, NDUFS3, NDUFS7, NDUFS8, NDUFV1, NDUFV2, NFATC2IP, NGRN, NIPAL2, NIPBL, NMNAT1, NOA1, NPIPA5, NPIPB5,
NPM3, NR2C2, NSUN4, NUBPL, NUFIP1, NUFIP2, NUP188, NUP37, OAT, OGA, OGDH, OGFOD1, OR10C1, OR1E2, OR4N2, OR6C6, OR8A1, OTUB1, PAGR1, PAICS, PAN2, PAPOLA, PARN, PAXIP1, PBX2,
PCED1B, PCGF1, PCGF3, PDE12, PDE7A, PDS5A, PDXK, PEDS1, PEF1, PER2, PFAS, PFDN4, PGM3, PI4KB, PIAS1, PIK3R2, PIM1, PIP5K1A, PLAC8, PLAGL2, PLCG2, PLGLB2, PNISR, POLE3, POLG,
PPCDC, PPCS, PPIAL4D, PPM1D, PPME1, PPP1R14B, PPP2R2A, PRAMEF17, PRAMEF5, PRKAR1A, PRMT7, PRODH, PRUNE1, PSAT1, PSMD9, PSMF1, PTMA, PTPN2, PTPRA, QRICH1, RAB4A, RAC3, RAD54L2, RANBP1, RBM12,
RBM15, RBM18, RBM33, RBM34, RBM4, RBM5, RBPJ, RCE1, REEP4, RER1, REXO2, RFFL, RFK, RFWD3, RHEB, RHOA, RING1, RIT1, RMI2, RNF26, RPIA, RPL13A, RPP25L, RPRD2, RPS27L,
RRM2B, SAFB, SCAF8, SCO1, SDHAF1, SEPHS1, SET, SETD1B, SETD5, SFXN1, SGPP1, SHMT2, SIAH1, SIK3, SLBP, SLC16A5, SLC19A1, SLC25A1, SLC25A22, SLC25A32, SLC31A1, SLC38A2, SLC4A5, SLC52A2, SLC5A3,
SLC6A6, SLC71A1, SLMAP, SLX9, SMAGP, SMARCA5, SMARCD1, SMG8, SMUG1, SNRPA, SOS1, SP1, SPDYE1, SPI1, SPTLC2, SPTSSA, SREK1, SRSF5, SSB, ST13, STAT5B, STK11, STN1, STRN3, STUB1,
STXBP1, SUB1, SUPT20H, SUPT7L, SYNCRIP, SYT15, SYVN1, TADA1, TADA2B, TAF12, TAF1A, TAF3, TAF5L, TAF6L, TALDO1, TBL1XR1, TERT, TFAP4, TFG, TIPARP, TIPRL, TLE3, TM2D1, TM2D2, TM2D3,
TMED10, TMEM240, TMEM82, TMEM97, TNPO1, TOMM70, TOX4, TRIM49C, TRIP12, TRIP13, TRIT1, TRMT10C, TRNAU1AP, TSC2, TUBG2, TVP23C, TWF1, TYW1B, UAP1, UBAP2L, UBE2C, UBE2E1, UBE2E3, UBE2G2, UBE2J2,
UBE2K, UBE2Q1, UBE2S, UBE2T, UBE2V2, UBE4B, UCHL5, UMPS, UQCC1, UQCC2, UQCC3, UROS, USH1G, USP17L5, USP19, USP48, VAPA, VPS16, VPS37C, VPS39, WASHC3, WASHC5, WDR48, WDR59, WDR89,
WDTC1, WHAMM, WRAP53, WSB1, WSB2, XPO4, XPR1, XRCC4, YAF2, YBEY, YME1L1, YTHDF2, ZBTB39, ZBTB7A, ZC3H11A, ZC3H7A, ZEB2, ZFP36L2, ZFP64, ZMIZ1, ZNF24, ZNF335, ZNF506, ZSWIM8, ZWILCH
